Organism: Rattus norvegicus
Source: Gene Ontology annotations
Aspect: biological process
Evidence codes: IEA electronic annotation; ISO sequence orthology

Genes annotated directly (3):
- Bmp4 (bone morphogenetic protein 4): involved in, IEA
- Six1 (SIX homeobox 1): involved in, IEA
- Six2 (SIX homeobox 2): involved in, IEA; ISO

Further genes annotated to more specific terms (21):
- Agt (angiotensinogen)
- Agtr1a (angiotensin II receptor, type 1a)
- Agtr1b (angiotensin II receptor, type 1b)
- Agtr2 (angiotensin II receptor, type 2)
- Gdnf (glial cell derived neurotrophic factor)
- Grem1 (gremlin 1, DAN family BMP antagonist)
- Hoxb7 (homeo box B7)
- Lgr4 (leucine-rich repeat-containing G protein-coupled receptor 4)
- Lhx1 (LIM homeobox 1)
- Maged1 (MAGE family member D1)
- Nog (noggin)
- Pax2 (paired box 2)
- Sall1 (spalt-like transcription factor 1)
- Six4 (SIX homeobox 4)
- Smo (smoothened, frizzled class receptor)
- Sox8 (SRY-box transcription factor 8)
- Sox9 (SRY-box transcription factor 9)
- Tacstd2 (tumor-associated calcium signal transducer 2)
- Tgfb1 (transforming growth factor, beta 1)
- Vegfa (vascular endothelial growth factor A)
- Wnt2b (Wnt family member 2B)

GO term: regulation of branching involved in ureteric bud morphogenesis
Any process that modulates the rate, frequency or extent of branching involved in ureteric bud morphogenesis, the process in which the branching structure of the ureteric bud is generated and organized. The ureteric bud is an epithelial tube that grows out from the metanephric duct. The bud elongates and branches to give rise to the ureter and kidney collecting tubules.
Identifier: GO:0090189
Parent terms: is a regulation of morphogenesis of a branching structure; is a regulation of kidney development; is a regulation of morphogenesis of an epithelium; is a regulation of animal organ morphogenesis
Regulates: regulates branching involved in ureteric bud morphogenesis
Child terms with annotated genes: positive regulation of branching involved in ureteric bud morphogenesis (22); negative regulation of branching involved in ureteric bud morphogenesis (2)
